Organism: Homo sapiens
Source: MSigDB 2026.2.Hs, GO biological process

Members (19):
GHRH TTN MYOM1 IAPP NPS ADIPOQ PJA1 APP UCN NPSR1 ADCYAP1 CALCR SCT VIP PJA2 NRXN1 RAMP3 MIF MC1R

Set: GOBP_POSITIVE_REGULATION_OF_CAMP_PKA_SIGNAL_TRANSDUCTION
positive regulation of cAMP/PKA signal transduction
Exact source: GO:0141163
